Organism: Homo sapiens
Source: Probes & Drugs

Targets (19):
- ADRA2C (adrenoceptor alpha 2C): biochemical pActivity 5.9
- GPR35 (G protein-coupled receptor 35): cellular pActivity 5.33
- CHRM2 (cholinergic receptor muscarinic 2): biochemical pActivity 6.28; cellular pActivity 5.26
- ADGRF1 (adhesion G protein-coupled receptor F1): cellular pActivity 5.3
- GLP1R (glucagon like peptide 1 receptor): cellular pActivity 5.29
- BDKRB1 (bradykinin receptor B1): antagonist; biochemical pActivity 9.15
- FPR1 (formyl peptide receptor 1): cellular pActivity 5.04
- GPR183 (G protein-coupled receptor 183): cellular pActivity 5.28
- SIGMAR1 (sigma receptor chaperone 1): biochemical pActivity 6.31
- TMEM97 (transmembrane protein 97): biochemical pActivity 7.2
- CX3CR1 (C-X3-C motif chemokine receptor 1): cellular pActivity 5.67
- S1PR1 (sphingosine-1-phosphate receptor 1): cellular pActivity 5.47
- HRH3 (histamine receptor H3): biochemical pActivity 6.19
- APLNR (apelin receptor): cellular pActivity 5.26
- C5AR1 (complement C5a receptor 1): cellular pActivity 5.22
- OPRK1 (opioid receptor kappa 1): biochemical pActivity 6.71
- CHRM5 (cholinergic receptor muscarinic 5): biochemical pActivity 6.08
- GPR65 (G protein-coupled receptor 65): cellular pActivity 5.42
- GPR119 (G protein-coupled receptor 119): cellular pActivity 5.05

Compound: SSR240612
